PRMT3 (AT3G12270)
Arabidopsis thaliana, AGRIS AtRegNet

Confirmed direct targets, PMID 25533953 (1):
- REV (Homeobox-leucine zipper family protein / lipid-binding START domain-containing protein)
